GO term: regulation of apoptotic process
Species: Bos taurus
Database: Gene Ontology annotations
Description: Any process that modulates the occurrence or rate of cell death by apoptotic process.
Identifier: GO:0042981
Parent terms: is a regulation of programmed cell death
Regulates: regulates apoptotic process
Child terms with annotated genes: regulation of muscle cell apoptotic process (22); regulation of myeloid cell apoptotic process (11); regulation of glial cell apoptotic process (6); positive regulation of apoptotic process (240); negative regulation of apoptotic process (391); regulation of neuron apoptotic process (84); regulation of apoptotic process in bone marrow cell (1); regulation of epithelial cell apoptotic process (10); regulation of fat cell apoptotic process (1); regulation of apoptotic process involved in development (2); regulation of leukocyte apoptotic process (31); regulation of anoikis (10); regulation of fibroblast apoptotic process (7); regulation of endothelial cell apoptotic process (28); regulation of apoptotic signaling pathway (149)
Aspect: biological process
Further genes annotated only to more specific terms: 555
Evidence codes: IBA biological aspect of ancestor; IEA electronic annotation; ISS sequence or structural similarity

Genes annotated directly (3):
- BCL3 (BCL3 transcription coactivator): involved in, ISS; IEA
- FBXO10 (F-box protein 10): involved in, IBA; IEA
- RSL1D1 (ribosomal L1 domain containing 1): involved in, ISS; IEA

Genes annotated directly: involved in, IEA (92):
- BOK (BCL2 family apoptosis regulator BOK)
- NOD2 (nucleotide binding oligomerization domain containing 2)
- ATG7 (autophagy related 7)
- CASP2 (caspase 2)
- NOL3 (nucleolar protein 3)
- CASP1 (caspase 1)
- BCL2L1 (BCL2 like 1)
- HRK (harakiri, BCL2 interacting protein)
- FATE1 (fetal and adult testis expressed 1)
- CXCL10 (C-X-C motif chemokine ligand 10)
- PHLPP1 (PH domain and leucine rich repeat protein phosphatase 1)
- BCL2 (BCL2 apoptosis regulator)
- BCL10 (BCL10 immune signaling adaptor)
- BCL2L11 (BCL2 like 11)
- A0AAA9RZ66
- NAE1 (NEDD8 activating enzyme E1 subunit 1)
- A0AAA9TD72
- DAPK1 (death associated protein kinase 1)
- CD44 (CD44 molecule)
- TRAF1 (TNF receptor associated factor 1)
- TARDBP (TAR DNA binding protein)
- DFFA (DNA fragmentation factor subunit alpha)
- CAAP1 (caspase activity and apoptosis inhibitor 1)
- APAF1 (apoptotic peptidase activating factor 1)
- TRAF6 (TNF receptor associated factor 6)
- NF2 (NF2, moesin-ezrin-radixin like (MERLIN) tumor suppressor)
- TRAF3 (TNF receptor associated factor 3)
- PDCD5 (programmed cell death 5)
- NLRP1 (NLR family pyrin domain containing 1)
- FAS (Fas cell surface death receptor)
- NOP53 (NOP53 ribosome biogenesis factor)
- TRAF5 (TNF receptor associated factor 5)
- RIPK3 (receptor interacting serine/threonine kinase 3)
- DEDD2 (death effector domain containing 2)
- AKT1S1 (AKT1 substrate 1)
- TIPE2 (TNF alpha induced protein 8 like 2)
- TOX3 (TOX high mobility group box family member 3)
- TIPE1 (TNF alpha induced protein 8 like 1)
- DLG5 (discs large MAGUK scaffold protein 5)
- AGTR2 (angiotensin II receptor type 2)
- PPP1R13B (protein phosphatase 1 regulatory subunit 13B)
- CARD9 (caspase recruitment domain family member 9)
- CASP9 (caspase 9)
- PRDX2 (peroxiredoxin 2)
- BCL2L14 (BCL2 like 14)
- APOE (apolipoprotein E)
- F1MV39
- TRIM24 (tripartite motif containing 24)
- CFLAR (CASP8 and FADD like apoptosis regulator)
- BIRC2 (baculoviral IAP repeat containing 2)
- ATF4 (activating transcription factor 4)
- GSK3B (glycogen synthase kinase 3 beta)
- BCL2L2 (BCL2 like 2)
- SIRT1 (sirtuin 1)
- BIRC3 (baculoviral IAP repeat containing 3)
- TP53BP2 (tumor protein p53 binding protein 2)
- DEDD (death effector domain containing)
- PEA15 (proliferation and apoptosis adaptor protein 15)
- RIPK2 (receptor interacting serine/threonine kinase 2)
- CARD11 (caspase recruitment domain family member 11)
- TNFAIP8 (TNF alpha induced protein 8)
- RBM25 (RNA binding motif protein 25)
- BCL2L13 (BCL2 like 13)
- MCL1 (MCL1 apoptosis regulator, BCL2 family member)
- CASP4 (caspase 4, apoptosis-related cysteine peptidase)
- BCL2A1 (BCL2 related protein A1)
- BCL2L12 (BCL2 like 12)
- ATF5 (activating transcription factor 5)
- TRAF2 (TNF receptor associated factor 2)
- A0A3Q1LRT3
- CARD10 (caspase recruitment domain family member 10)
- BAG6 (BAG cochaperone 6)
- NOTCH3 (notch receptor 3)
- STK26 (serine/threonine kinase 26)
- BCL2L15 (BCL2 like 15)
- SPHK2 (sphingosine kinase 2)
- ALPK2 (alpha kinase 2)
- BCL2L10 (BCL2 like 10)
- BAK1 (BCL2 antagonist/killer 1)
- BID (BH3 interacting domain death agonist)
- STAT1 (signal transducer and activator of transcription 1)
- HNRNPK (heterogeneous nuclear ribonucleoprotein K)
- PYCARD (PYD and CARD domain containing)
- CARD14 (caspase recruitment domain family member 14)
- CASP8 (caspase 8)
- NOD1 (nucleotide binding oligomerization domain containing 1)
- SFRP2 (secreted frizzled related protein 2)
- FADD (Fas associated via death domain)
- CARD6 (caspase recruitment domain family member 6)
- NLRC4 (NLR family CARD domain containing 4)
- RTKN (rhotekin)
- LRP6 (LDL receptor related protein 6)

Genes annotated directly: involved in, IBA (14):
- NAIP (NLR family apoptosis inhibitory protein)
- A0A3Q1MC38
- CLU (clusterin)
- USP42 (ubiquitin specific peptidase 42)
- ANP32A (acidic nuclear phosphoprotein 32 family member A)
- TP53 (tumor protein p53)
- AGT (angiotensinogen)
- TP63 (tumor protein p63)
- LOC112446467 (ubiquitin carboxyl-terminal hydrolase 17-like protein 6)
- JAK3 (Janus kinase 3)
- F1MWI1
- LOC790134 (ubiquitin carboxyl-terminal hydrolase 17-like protein 6)
- CUPIN1 (cupin superfamily member 1)
- ANP32B (acidic nuclear phosphoprotein 32 family member B)

Genes annotated directly: involved in, IEA; ISS (4):
AKT1, APEX1, BAX, TGM2

Genes annotated directly: involved in, ISS (8):
- GJA1 (gap junction protein alpha 1)
- IRF3 (interferon regulatory factor 3)
- IKZF3 (IKAROS family zinc finger 3)
- BRMS1 (BRMS1 transcriptional repressor and anoikis regulator)
- CREB3 (cAMP responsive element binding protein 3)
- HSP90AA1 (heat shock protein 90 alpha family class A member 1)
- IFT57 (intraflagellar transport 57)
- MYC (MYC proto-oncogene, bHLH transcription factor)

Complexes and other annotated entities (1):
- sRNA (ENSBTAG00000050761.1): involved in, IEA
